Populus tremula x Populus tremuloides: curated Gene Ontology annotations
Source: UniProt-GOA
Evidence codes: EXP inferred from experiment; IDA direct assay; IPI physical interaction; ISS sequence or structural similarity

auxin-activated signaling pathway (biological process, GO:0009734)
- TIR1 (F-box containing protein TIR1): involved in, ISS

identical protein binding (molecular function, GO:0042802)
- grxC1 (Glutaredoxin): enables, IPI with UniProtKB:Q5PSJ1 PMID:17460036

inositol hexakisphosphate binding (molecular function, GO:0000822)
- TIR1: enables, ISS

polysaccharide binding (molecular function, GO:0030247)
- XTH16-34 (Xyloglucan endotransglucosylase protein 34): enables, IDA PMID:15020748

xyloglucan:xyloglucosyl transferase activity (molecular function, GO:0016762)
- XTH16-34: enables, EXP PMID:16014999; enables, EXP PMID:12595718; enables, EXP PMID:15020748

cytoplasm (cellular component, GO:0005737)
- XTH16-34: located in, EXP PMID:12468728
